Organism: Mus musculus
Source: Gene Ontology annotations
Aspect: cellular component
Evidence codes: IBA biological aspect of ancestor; IEA electronic annotation; IGI genetic interaction

Genes annotated directly (2):
- Immp1l: part of, IBA
- Immp2l: part of, IGI with SGD:S000004638 PMID:15814844; IEA; IBA

GO term: mitochondrial inner membrane peptidase complex
Protease complex of the mitochondrial inner membrane, consisting of at least two subunits, involved in processing of both nuclear- and mitochondrially-encoded proteins targeted to the intermembrane space.
Identifier: GO:0042720
Synonyms: mitochondrion inner membrane peptidase complex
Parent terms: is a inner mitochondrial membrane protein complex; is a serine-type endopeptidase complex
